collagen catabolic process
Rattus norvegicus, Gene Ontology annotations

The proteolytic chemical reactions and pathways resulting in the breakdown of collagen in the extracellular matrix, usually carried out by proteases secreted by nearby cells.

Identifier: GO:0030574
Synonyms: collagen breakdown; collagen catabolism; collagen degradation
Parent terms: is a catabolic process; is a collagen metabolic process
Aspect: biological process
Evidence codes: IBA biological aspect of ancestor; IDA direct assay; IEA electronic annotation; ISO sequence orthology; ISS sequence or structural similarity

Genes annotated directly (12):
- Mmp2 (matrix metallopeptidase 2): acts upstream of or within, ISO | involved in, IDA PMID:22410640; IBA; IEA; ISO
- Ctsl (cathepsin L): involved in, ISS; ISO
- Retreg3 (reticulophagy regulator family member 3): acts upstream of or within, ISO
- Retreg2 (reticulophagy regulator family member 2): acts upstream of or within, ISO
- Prss2 (protease, serine, 2): involved in, ISS
- Mmp9 (matrix metallopeptidase 9): acts upstream of or within, ISO | involved in, IDA PMID:22410640; IBA; IEA; ISO
- Mmp14 (matrix metallopeptidase 14): acts upstream of or within, ISO | involved in, IBA
- Ctsk (cathepsin K): acts upstream of or within, ISO | involved in, ISO
- Mmp13 (matrix metallopeptidase 13): acts upstream of or within, ISO | involved in, ISS; IBA; ISO
- Mmp11 (matrix metallopeptidase 11): acts upstream of or within, ISO | involved in, IBA
- Retreg1 (reticulophagy regulator 1): acts upstream of or within, ISO
- Mmp16 (matrix metallopeptidase 16): acts upstream of or within, ISO | involved in, IBA

Genes annotated directly: involved in, IBA (15):
- Mmp10 (matrix metallopeptidase 10)
- Mmp12 (matrix metallopeptidase 12)
- Mmp15 (matrix metallopeptidase 15)
- Mmp17 (matrix metallopeptidase 17)
- Mmp1b (matrix metallopeptidase 1b (interstitial collagenase))
- Mmp20 (matrix metallopeptidase 20)
- Mmp21 (matrix metallopeptidase 21)
- Mmp23 (matrix metallopeptidase 23)
- Mmp24 (matrix metallopeptidase 24)
- Mmp25 (matrix metallopeptidase 25)
- Mmp27 (matrix metallopeptidase 27)
- Mmp28 (matrix metallopeptidase 28)
- Mmp3 (matrix metallopeptidase 3)
- Mmp7 (matrix metallopeptidase 7)
- Mmp8 (matrix metallopeptidase 8)

Genes annotated directly: involved in, ISO (5):
- Ctss (cathepsin S)
- Plg (plasminogen)
- Mrc2 (mannose receptor, C type 2)
- Prss1 (serine protease 1)
- Ctsb (cathepsin B)
